microRNA set: protein localization to paranode region of axon (GO:0002175)
Species: Homo sapiens
Database: miEAA, GO Annotations indirect mature

microRNAs (21):
- hsa-miR-4524b-3p
- hsa-miR-5697
- hsa-miR-92a-3p
- hsa-miR-4275
- hsa-miR-132-3p
- hsa-miR-7161-5p
- hsa-miR-551b-5p
- hsa-miR-26b-5p
- hsa-let-7b-5p
- hsa-miR-877-3p
- hsa-miR-3675-3p
- hsa-miR-26a-5p
- hsa-miR-4684-5p
- hsa-miR-627-3p
- hsa-miR-1305
- hsa-miR-4465
- hsa-miR-548u
- hsa-miR-223-3p
- hsa-miR-1297
- hsa-miR-548c-3p
- hsa-miR-498-5p
